Organism: Homo sapiens
Source: Harmonizome dataset ChEA Transcription Factor Targets
Set type: transcription factor
Association: target gene-transcription factor associations from low-throughput or high-throughput transcription factor functional studies
Measurement: association by data aggregation

Genes (1572):
A1CF AAA1 AADAC ABCA8 ABCC1 ABCC3 ABCC9 ABCG1 ABHD12B ABHD6 ABLIM1 ABLIM2 ABTB3 ACKR1 ACOXL ACSF2 ACSL5 ACSS2 ACTB ACY3 ADAM12 ADAM19 ADAM9 ADAMTS12 ADARB2
ADAT2 ADCY8 ADGRA1 ADGRD1 ADK ADNP ADSS1 ADTRP AFAP1 AFAP1L2 AFDN AFDN-DT AFF4 AGAP1 AGAP11 AGBL1 AGPAT4 AHCYL2 AHRR AIFM3 AIMP2 AK8 AKAP1 AKAP6 AKIRIN1
AKNA AKT3 ALDH6A1 ALG1 ALKBH6 ALKBH8 ALPK2 ALS2 AMACR AMDHD1 AMN AMOTL2 AMT AMZ2 ANAPC2 ANGPT1 ANGPT2 ANK2 ANKDD1A ANKRA2 ANKRD1 ANKRD11 ANKRD17 ANKRD24 ANKRD28
ANKRD30BL ANKS1A ANO1 ANO4 ANTKMT ANXA11 ANXA13 ANXA2 AP1S3 AP2B1 AP2S1 AP3B1 AP3S1 AP4M1 APAF1 APBA1 APBA3 APBB3 APCDD1 APIP APLF APMAP APOBR ARAP2 ARAP3
ARCN1 ARFGEF1 ARFGEF2 ARFIP1 ARGLU1 ARHGAP15 ARHGAP26 ARHGEF10L ARHGEF26 ARHGEF3 ARHGEF5 ARL8B ARMH3 ARSG ASAP2 ASB1 ASCC1 ASH1L ASIC4 ASPH ASPRV1 ASPSCR1 ATF1 ATG12 ATN1
ATOH8 ATP10B ATP12A ATP4B ATP6V0A1 ATP6V1G2 ATP8B3 ATP9A ATXN1 ATXN10 ATXN2L ATXN7L1 AVP AXIN2 AZIN1 B4GALT5 B9D1 BAG1 BAIAP2 BAIAP3 BARD1 BAZ1A BBC3 BCAN BCAS1
BCAS3 BCL2 BDKRB2 BFSP2 BHLHE40 BLK BLTP3B BMAL1 BMERB1 BMP7 BMPR1B BPHL BPIFC BRCA1 BRIP1 BRPF1 BRSK2 BTBD17 BTBD9 BTRC C10orf71 C10orf90 C12orf56 C18orf63 C19orf47
C1orf115 C1QC C2orf80 C4orf46 C5 C6orf47 CABIN1 CACNA1A CACNA1B CACNB1 CACNG4 CACUL1 CADM3 CADPS2 CALB1 CAMK2D CAMSAP1 CAMTA1 CANT1 CAP2 CAPN2 CAPZA1 CAPZB CARMIL1 CARMIL3
CATSPERB CATSPERT CBFA2T3 CCBE1 CCDC170 CCDC186 CCDC43 CCDC50 CCDC78 CCDC90B CCL24 CCM2 CCN4 CCNP CCP110 CD151 CD9 CDC27 CDC42EP5 CDC73 CDK13 CDK16 CDK6 CDKAL1 CDKN2B-AS1
CDX2 CEBPE CELSR1 CEMIP CENATAC CENPN CENPT CEP112 CEP128 CEP135 CEP170B CEP78 CEP85L CERKL CERS6 CFAP221 CFAP92 CFTR CHCHD4 CHCHD5 CHI3L1 CHMP5 CHRDL2 CHRNA3 CHST13
CHUK CIC CIMAP1C CKMT2 CKS1B CLDND2 CLEC16A CLIP3 CLMB CLN3 CLNK CLTC CLVS1 CLYBL CMIP CMTM7 CNBD1 CNEP1R1 CNST COA5 COA6 COL20A1 COL4A3 COL6A5 COLGALT2
COPA CORO1C COX10 COX15 CPD CPE CPED1 CPNE1 CPQ CPXM1 CRABP2 CREB3 CREB5 CREBBP CRIPAK CRIPTO CRISPLD2 CROCCP2 CRTC3 CRYGN CRYL1 CSAG3 CSF2RB CSK CSMD2
CSNK1D CSNK2B CSRNP1 CSRNP2 CST11 CST9 CTBP1 CTBP2 CTDNEP1 CTHRC1 CTNND1 CTR9 CTSB CTSZ CUBN CUEDC1 CUL9 CUX1 CWF19L1 CX3CR1 CXCL14 CXCR4 CXCR6 CXXC5 CYB561D2
CYB5R5 CYP2A6 CYP2A7 CYP39A1 CYP4F12 CYREN CYTOR DAAM2 DAPK2 DAXX DCAKD DCUN1D2 DDR2 DDRGK1 DDX10 DDX27 DEAF1 DEDD DEDD2 DEFA6 DEFB104A DEK DEPDC7 DERL3 DGCR2
DGCR8 DHDDS DHRS3 DHX8 DICER1 DIP2B DIP2C DIP2C-AS1 DIXDC1 DKK2 DLG2 DLG5 DLGAP1 DLGAP4 DLX2 DLX4 DMRTC1 DMTN DNAH10 DNAH12 DNAI3 DNAJB1 DNAJB6 DNAJC6 DNAL4
DNMBP DNMBP-AS1 DNPH1 DOCK11 DOCK3 DOCK9 DOK7 DPP10 DPP9 DPY19L2P2 DRC10 DRC4 DSG4 DSP DTL DUSP14 DUSP16 DUSP5 DUX4 DXO DYM DYNLRB1 DYNLT2 DYSF E4F1
EBF2 EBPL ECE1 ECE2 EDA2R EDAR EEPD1 EFCAB12 EFCAB6 EFNA4 EGFR EGLN3 EHBP1 EHF EIF2AK1 EIF4E ELAVL2 ELMO1 ELMO2 ELP5 EMG1 EML4 EN2 ENAH ENC1
ENO2 ENPEP ENTPD7 ENTPD8 ENTR1 ENTREP2 EOLA2 EPAS1 EPB41L4B EPHB2 EPHB3 EPN1 EPN2 EPS15 EPS8L2 ERBB4 ERCC5 ERLIN1 ERMARD ERMP1 ERP29 ERP44 ESPN ESPNP ESYT2
ETFB ETFDH ETV1 ETV3 ETV6 EVA1C EVL EXOC2 EZH2 F8A1 FAM106A FAM107B FAM138C FAM13A FAM151B FAM180A FAM193A FAM222A FAM234A FAM27C FAM86B1 FAM86C1P FAM90A10 FAM90A4P FAM90A5
FAM90A9 FARS2 FASLG FAT3 FAU FBXL17 FBXL18 FBXO32 FBXO7 FCHSD1 FCRL2 FECH FERMT2 FERRY3 FGF19 FGF3 FGF9 FGFR1 FGGY FHAD1 FKBP15 FKBP5 FKBP6 FLJ11710 FLJ22184
FLJ38379 FLNB FLOT1 FMNL1 FN1 FNBP1 FOSB FOXD4L6 FOXJ2 FOXK1 FOXN3 FOXO3 FRAS1 FRG1 FRK FRMD5 FRMD6 FRMPD2 FRS2 FSTL4 FTSJ3 FXR2 FYB1 FYN GABARAPL1
GAGE1 GAGE12H GAGE12I GAGE2A GAGE4 GAGE8 GALNT13 GALNT18 GALNT7 GALNTL6 GARNL3 GARRE1 GAS7 GAS8-AS1 GATA1 GATA2 GATAD2B GATB GATD1 GBF1 GDE1 GEMIN6 GGT1 GIPC1 GLG1
GLI2 GLI3 GMDS GNAI1 GNAQ GNAZ GNE GNG7 GNPTG GOLGA4 GOLT1A GORASP1 GPANK1 GPAT3 GPATCH3 GPHN GPLD1 GPR55 GPSM2 GPT2 GRHL3 GRIA4 GRIK5 GRIN2B GRK1
GRM1 GRM7 GSDMA GSG1L GSN GSR GSTA4 GSTO2 GSTTP2 GTF2IRD1 GUCY2GP GULP1 GUSBP15 H1-7 HABP4 HBB HBG2 HCG18 HCN2 HDAC4 HDHD5 HDLBP HECA HECW1 HECW2
HELLS HERPUD1 HES1 HEXD HFM1 HGD HGF HHIPL2 HK3 HMG20A HMGN2 HNRNPR HOXA3 HPSE2 HS3ST6 HS6ST3 HSDL1 HSH2D HUNK HYAL1 HYDIN ID2 IDH1 IDH3G IER3
IFI27 IFITM3 IFITM4P IFT20 IGF2BP1 IGF2BP3 IGFN1 IGHMBP2 IGSF8 IK IL10 IL10RA IL12A IL17RD IL21R IL2RB ILDR2 ILRUN IMP4 INF2 ING4 INPP4B INTS6L INTS9 IPCEF1
IRAG1 IRAK2 IRS1 ISM2 ISX ITFG1 ITGA2 ITGB5 ITPA ITPR1 ITPR2 ITPRID1 JARID2 JAZF1 JMJD1C JMJD8 KANK1 KANK4 KANSL1 KAT2B KATNAL2 KAZALD1 KCNB2 KCNH8 KCNIP4
KCNQ1DN KDM3A KDM5A KHDC4 KIAA0753 KIAA0825 KIAA0930 KIAA1191 KIAA1958 KIF11 KIF1B KIF2A KIFC3 KIR2DL1 KIR2DL3 KIR2DL5A KIR2DL5B KIR2DS1 KIR2DS2 KIR2DS4 KIR3DL1 KIR3DL2 KIR3DP1 KIRREL1 KIZ
KLF9 KLHDC4 KLHL22 KLHL32 KLHL6 KLK11 KLRG1 KMT2C KRT17 KRT20 KRT23 KRT39 KRT71 KRT74 KRT75 KRTAP24-1 KRTAP4-9 KRTAP5-10 LAMA2 LAMA4 LARGE2 LARP4 LASP1 LCLAT1 LDLR
LDLRAD3 LDLRAD4 LEF1 LENG9 LEPR LETM1 LGR4 LGR5 LGR6 LGTN LHX4 LIG3 LIMA1 LIN52 LIN9 LINC00240 LINC00589 LINC00652 LINS1 LIPH LIX1 LLGL1 LMBR1 LOC100132167 LOC100270746
LOC157860 LOC284632 LOC285074 LOC440895 LOC440896 LOC441956 LOC541473 LOC642441 LOC642452 LOC643367 LOC644662 LOC653739 LONRF2 LPIN2 LRIG1 LRMDA LRP1 LRRC2 LRRC40 LRRC55 LRRFIP1 LSAMP LSR LSS LY6G5B
LYPD6B LYRM1 LYRM4 MACF1 MACO1 MAGED4 MAGI1 MALL MALT1 MAMDC2 MAN1A1 MAN1B1 MANF MAP2K4 MAP2K6 MAP3K6 MAP3K8 MAPT MARCKS MARK3 MAS1 MAST4 MATCAP2 MATN2 MAZ
MBNL2 MBP MBTD1 MC1R MCC MCCC2 MCL1 MCM7 MCMBP MCMDC2 MCPH1 MDM2 MDS2 MEA1 MED12L MED13 MED13L MED19 MELTF MET METRNL MFHAS1 MFN2 MFSD11 MGAM
MGAT2 MGAT3 MGC72080 MID1 MIER2 MIGA2 MINK1 MKNK2 MLLT10 MLLT6 MMP20 MOGS MORN1 MOSPD1 MPDU1 MPP7 MROH1 MROH9 MRPL21 MRPL49 MRPL54 MRPS18B MRPS28 MRPS31 MRPS5
MSANTD2 MSI2 MSR1 MSRA MSRB3 MST1 MSX1 MT1B MTHFD1L MTHFD2L MTMR1 MTSS1 MTX2 MUC1 MUC4 MUC6 MYBPH MYC MYCBP2 MYCT1 MYEOV MYH7B MYO18A MYO18B MYO1B
MYO1C MYO1D MYO1E MYO1F MYOC NAA30 NAALADL2 NABP1 NAGPA NAPG NAT16 NAV2 NAV3 NBPF1 NBPF10 NBPF11 NBPF12 NBPF14 NBPF20 NBPF3 NBPF8 NBR1 NDST3 NDUFA13 NDUFA2
NDUFA9 NDUFAF6 NDUFB9 NECAB1 NEDD9 NEIL1 NEK9 NEURL1 NEURL3 NF1 NFASC NFE2L2 NFIB NFKBIL1 NHLRC2 NHLRC3 NICN1 NIPAL1 NIPAL2 NIPBL NKD1 NKD2 NKPD1 NLRP11 NLRP4
NOLC1 NOS2 NOTCH2NLA NOTCH4 NOTUM NPNT NPRL2 NPSR1 NPY4R NR2F1 NR2F2 NR4A1 NR6A1 NRCAM NRG2 NRGN NSD3 NSG2 NSMCE2 NSMF NT5C2 NTSR1 NUAK2 NUDT4 NUDT9P1
NUTF2 NUTM2G NXN OARD1 OCLN ODAD1 OGA OGFOD3 OGG1 OLA1 OPALIN OPRL1 OR2A20P OR2A9P OR2AG1 OR2T27 OR2T29 OR4N4 OR51D1 OR51S1 OR6B3 OSBPL3 OSTCP1 OXGR1 OXR1
P4HB PACS2 PADI3 PAG1 PALD1 PALLD PALS1 PAM PAPSS1 PAQR5 PARD3 PARD3B PARG PARN PARP2 PARP6 PATJ PAX2 PBX1 PBX4 PCBD2 PCBP2 PCCA PCDH1 PCDH7
PCDH9 PCDHGA8 PCED1A PCMTD2 PCP4 PCSK5 PCYT2 PDCD6 PDE11A PDE3A PDE3B PDE4B PDE4DIP PDGFC PDHX PDS5A PDZRN3 PEG3 PEX6 PGAP1 PGBD5 PGCKA1 PGLS PGM1 PHACTR1
PHF13 PHF2 PHF23 PHLDB1 PHLDB2 PI4KA PIERCE1 PIGN PIK3CD PIM1 PINX1 PITPNC1 PITPNM2 PKD1L1 PKHD1 PKIG PKN1 PKP2 PLA2G4A PLCH1 PLCXD2 PLD3 PLD4 PLEKHA4 PLEKHA6
PLEKHG4B PLEKHG5 PLEKHM3 PLEKHO1 PLK1 PLPP2 PLPPR2 PLXNA4 PMF1 PMM2 PMPCA PMS2P2 PNPLA3 PNPLA7 PNRC2 POLE POLR2G POLR2L POM121 POM121L8P PPARD PPARG PPFIA4 PPIL1 PPM1H
PPP1R10 PPP1R2 PPP1R9B PPP2R5D PPP3CA PPP6C PPP6R3 PPRC1 PQBP1 PRAG1 PRKAA2 PRKACB PRKAR1B PRKCA PRKCB PRKCE PRKD2 PRKDC PRKN PRMT3 PRMT5 PRMT7 PROM1 PROP1 PROSER1
PROX1 PRPF6 PRPS1 PRRT2 PSD3 PSMA1 PSMA8 PSMC3IP PSMC5 PSTPIP2 PTCH1 PTDSS2 PTGER1 PTGR2 PTK6 PTP4A2 PTPN14 PTPN18 PTPRE PTPRN2 PVALB PXMP2 R3HDM1 RAB11FIP1 RAB11FIP4
RAB20 RAB30 RAB31 RAB3C RAB3D RABEP2 RABL2A RAD51B RADIL RAI1 RANBP1 RANBP17 RANGRF RAP1GAP2 RAP2A RAPGEF4 RAPGEF5 RARG RASA4 RASD2 RASGEF1C RASL10B RASL11B RASSF1 RASSF3
RBFOX2 RBM12 RBM15B RBSN RCC1L RDH10 RDX REEP1 RELCH REPS1 RESF1 RETREG3 REXO1L1P REXO1L2P REXO1L5P REXO1L6P RFC1 RGS19 RGS7 RHBDD1 RHOA RHOBTB1 RIN2 RIPPLY3 RNF13
RNF130 RNF166 RNF19A RNF208 RNF43 RNF8 RO60 ROR2 RPL32P3 RPL36AL RPL37A RPL7 RPLP0P2 RPP25 RPS6KC1 RRAS2 RRM2B RSF1 RSPH14 RTEL1 RTKN RUMY1 RUNX1 RUNX2 RXRA
S100A3 SAA3P SAE1 SAMD10 SAMD12 SARS2 SATB1 SAXO1 SBNO2 SBSPON SCN1A SCN2A SCN5A SCRN1 SCUBE2 SDC3 SDK1 SDK2 SEC11A SECTM1 SEMA4D SENP3 SENP5 SEPTIN4 SEPTIN9
SERINC5 SERPINB8 SERTAD3 SERTAD4 SERTAD4-AS1 SESTD1 SETD5 SEZ6 SF3A1 SGK2 SH2B3 SH3PXD2A SHB SHBG SHC1 SHOC2 SIK2 SIPA1L2 SIRT6 SIRT7 SKIDA1 SLA2 SLC10A6 SLC12A2 SLC12A5
SLC16A1 SLC16A3 SLC16A6 SLC1A1 SLC20A2 SLC22A23 SLC25A27 SLC25A35 SLC31A1 SLC32A1 SLC35A4 SLC35H1 SLC37A1 SLC37A2 SLC38A12 SLC39A11 SLC39A8 SLC44A4 SLC45A2 SLC47A1 SLC4A5 SLC5A10 SLC71A3P SLC7A5P2 SLC7A6
SLC7A6OS SLC7A8 SLC9A3 SLC9D1 SLCO5A1 SMA4 SMAD3 SMAD7 SMPD1 SMTNL2 SNAP29 SNORA12 SNRPB2 SNRPN SNTB1 SNTG1 SNURF SNX25 SNX29 SNX32 SORBS1 SORBS2 SORCS3 SOWAHC SOX10
SOX15 SP5 SP6 SPATA20 SPATA31A1 SPATS2 SPATS2L SPC24 SPDYE8 SPEN SPIDR SPMIP6 SPOCK1 SPON1 SPRED1 SPRY3 SRA1 SRSF1 SRSF10 SRSF11 SRSF7 SSH1 SSNA1 SSR4 SSUH2
ST3GAL4 ST3GAL6 ST6GALNAC4 ST7L STAB2 STARD13 STAT3 STAT6 STAU2 STEAP3 STEAP4 STK3 STK39 STN1 STOM STPG1 STRN4 STT3A STX16 STX3 SUFU SUGT1P1 SULF1 SULT2B1 SUMO1P1
SUPT3H SUSD5 SYK SYN2 SYT1 SYTL3 TACC2 TAFA4 TATDN1 TAX1BP1 TBC1D1 TBC1D16 TBC1D5 TBCD TBL1XR1 TBX10 TCF7L2 TCTA TDRP TEAD1 TEAD2 TESC TESK2 TEX36 TGFB2
TGFBR2 TGFBR3 TGIF1 TGM5 THADA THAP11 THRA TIMM17A TIMM17B TJP1 TLDC2 TLK2 TLN1 TM9SF2 TMCO6 TMEM11 TMEM116 TMEM140 TMEM143 TMEM186 TMEM190 TMEM204 TMEM209 TMEM252 TMEM43
TMEM47 TMEM51 TMEM51-AS1 TMEM63C TMEM8B TMOD1 TMOD3 TMPRSS2 TMTC2 TMX2 TNFAIP1 TNFRSF10D TNFRSF11B TNFRSF13C TNFRSF19 TNFRSF1B TNFSF12 TNFSF12-TNFSF13 TNFSF13 TNIK TNNC1 TNRC18 TOM1L2 TONSL TOX2
TPGS1 TPRG1 TPST2 TRAPPC3 TRAPPC3L TRAPPC9 TREM2 TRIB1 TRIM39 TRIM50 TRIM73 TRIM74 TRIM8 TRIO TRMT2A TRMT9B TRNAU1AP TSHR TSHZ2 TSPAN5 TSR3 TSSK6 TTBK1 TTC21A TTC29
TTN TXNDC16 TXNDC17 TYW1B UBA1 UBAP2L UBE2E2 UBE2H UBE4B UBXN10 UCA1 UFC1 UGT8 UPB1 UPK3B UPP1 USH2A USP1 USP17L2 USP32P2 USP37 USP47 USP53 UTP15 UTP18
UTP20 UTRN UTS2B UVRAG VAV2 VEPH1 VIPR2 VMA22 VMP1 VPS13D VPS16 VPS28 VTI1A VTRNA1-2 WASH2P WASH3P WASH6P WASHC1 WDR24 WDR36 WDR38 WDR45B WDR62 WDR74 WFIKKN2
WHR1 WIPI2 WNT11 WNT16 WNT6 XAB2 XRCC5 XRRA1 XTBD1 XXYLT1 YAF2 YAP1 YARS1 YWHAB ZAP70 ZBED5 ZBTB20 ZBTB21 ZBTB3 ZBTB4 ZBTB44 ZCCHC14 ZDHHC18 ZDHHC22 ZDHHC7
ZFHX2 ZFP37 ZGRF1 ZHX2 ZHX3 ZIM2 ZKSCAN5 ZMPSTE24 ZMYM4 ZMYND10 ZNF212 ZNF236 ZNF239 ZNF365 ZNF385B ZNF420 ZNF462 ZNF473CR ZNF503-AS2 ZNF507 ZNF512B ZNF526 ZNF558 ZNF574 ZNF598
ZNF618 ZNF646 ZNF655 ZNF658 ZNF668 ZNF692 ZNF697 ZNF704 ZNF790 ZNF792 ZNF827 ZNF833P ZNF862 ZNG1A ZNG1C ZNG1E ZNG1F ZNHIT2 ZNRF1 ZNRF3 ZSCAN20 ZSCAN22

Set: CTNNB1
catenin (cadherin-associated protein), beta 1, 88kDa. The protein encoded by this gene is part of a complex of proteins that constitute adherens junctions (AJs). AJs are necessary for the creation and maintenance of epithelial cell layers by regulating cell growth and adhesion between cells. The encoded protein also anchors the actin cytoskeleton and may be responsible for transmitting the contact inhibition signal that causes cells to stop dividing once the epithelial sheet is complete. Finally, this protein binds to the product of the APC gene, which is mutated in adenomatous polyposis of the colon. Mutations in this gene are a cause of colorectal cancer (CRC), pilomatrixoma (PTR), medulloblastoma (MDB), and ovarian cancer. Three transcript variants encoding the same protein have been found for this gene.[provided by RefSeq, Oct 2009] (NCBI Entrez Gene Database, 1499)
Link: http://www.ncbi.nlm.nih.gov/gene/1499
